Organism: Mus musculus
Source: miEAA, miRTarBase mature

microRNAs (3):
- mmu-miR-1199-5p
- mmu-miR-122-5p
- mmu-miR-343

microRNA set: Irf6
